microRNA set: epithelial cell proliferation involved in prostate gland development (GO:0060767)
Species: Rattus norvegicus
Database: miEAA, GO Annotations indirect mature

microRNAs (3):
rno-miR-200a-3p, rno-miR-221-3p, rno-miR-222-3p
